# nci-h441 cell

Organism: Homo sapiens
Source: Harmonizome dataset TISSUES Text-mining Tissue Protein Expression Evidence Scores
Set type: tissue
Association: protein-tissue associations from automated text-mining of biomedical literature
Measurement: association by text-mining

Homo sapiens lung papillary adenocarcinoma cell line. The NCI-H441 cell line was derived in 1982 from the pericardial fluid of a patient with papillary adenocarcinoma of the lung. (BRENDA Tissue and Enzyme Source Ontology, BTO_0001910)

Genes (25):
- KREMEN1 (kringle containing transmembrane protein 1)
- TMPRSS4 (transmembrane serine protease 4)
- SFTPB (surfactant protein B)
- RYK (receptor like tyrosine kinase)
- SFTPA1 (surfactant protein A1)
- FZD7 (frizzled class receptor 7)
- FZD2 (frizzled class receptor 2)
- SCNN1G (sodium channel epithelial 1 subunit gamma)
- FOXM1 (forkhead box M1)
- NKX2-1 (NK2 homeobox 1)
- MET (MET proto-oncogene, receptor tyrosine kinase)
- ATIC (5-aminoimidazole-4-carboxamide ribonucleotide formyltransferase/IMP cyclohydrolase)
- TYRO3 (TYRO3 protein tyrosine kinase)
- DKK1 (dickkopf Wnt signaling pathway inhibitor 1)
- WNT3A (Wnt family member 3A)
- PSMC6 (proteasome 26S subunit, ATPase 6)
- SCGB1A1 (secretoglobin family 1A member 1)
- EIF2AK3 (eukaryotic translation initiation factor 2 alpha kinase 3)
- RET (ret proto-oncogene)
- CAV1 (caveolin 1)
- CDK4 (cyclin dependent kinase 4)
- TTR (transthyretin)
- GUCY2C (guanylate cyclase 2C)
- NPR1 (natriuretic peptide receptor 1)
- TNFSF10 (TNF superfamily member 10)
